# large ribosomal subunit

Organism: Xenopus tropicalis
Source: Gene Ontology annotations
Aspect: cellular component
Evidence codes: IBA biological aspect of ancestor; IEA electronic annotation

The larger of the two subunits of a ribosome. Two sites on the ribosomal large subunit are involved in translation, namely the aminoacyl site (A site) and peptidyl site (P site).

Genes annotated directly (1):
- mrpl20 (mitochondrial ribosomal protein L20): part of, IBA

Genes annotated directly: part of, IEA (16):
mrpl15, mrpl2, mrpl22, mrpl30, mrpl32, rpl10a, rpl13a, rpl14, rpl17, rpl23, rpl26l1, rpl27a, rpl31, rpl6, rpl8, uba52

Further genes annotated to more specific terms (63):
mrpl1 mrpl10 mrpl11 mrpl12 mrpl13 mrpl16 mrpl17 mrpl19 mrpl21 mrpl23 mrpl27 mrpl28 mrpl3 mrpl38 mrpl4 mrpl40 mrpl41 mrpl42 mrpl43 mrpl45 mrpl46 mrpl49 mrpl51 mrpl52 mrpl53
mrpl54 mrpl55 mrps30 rpl10 rpl11 rpl12 rpl13 rpl15 rpl18 rpl18a rpl19 rpl21 rpl23a rpl24 rpl27 rpl28 rpl29 rpl3 rpl30 rpl32 rpl34 rpl35 rpl35a rpl36 rpl36a
rpl37 rpl37a rpl38 rpl3l rpl4 rpl7 rpl7a rpl7l1 rpl9 rplp0 rplp1 rplp2 rplp2l

Identifier: GO:0015934
Synonyms: ribosomal large subunit
Parent terms: is a ribosomal subunit
Child terms with annotated genes: organellar large ribosomal subunit (31); cytosolic large ribosomal subunit (45)
